Organism: Homo sapiens
Source: miEAA, miRPathDB GO Biological process mature

microRNAs (33):
- hsa-let-7a-5p
- hsa-let-7b-5p
- hsa-miR-103a-3p
- hsa-miR-106a-5p
- hsa-miR-107
- hsa-miR-126-5p
- hsa-miR-130b-3p
- hsa-miR-148a-3p
- hsa-miR-148b-3p
- hsa-miR-152-3p
- hsa-miR-15a-5p
- hsa-miR-15b-5p
- hsa-miR-16-5p
- hsa-miR-195-5p
- hsa-miR-19a-3p
- hsa-miR-19b-3p
- hsa-miR-20a-5p
- hsa-miR-21-5p
- hsa-miR-221-3p
- hsa-miR-29a-3p
- hsa-miR-31-3p
- hsa-miR-325
- hsa-miR-3616-3p
- hsa-miR-424-5p
- hsa-miR-484
- hsa-miR-497-5p
- hsa-miR-516a-3p
- hsa-miR-582-5p
- hsa-miR-628-3p
- hsa-miR-652-3p
- hsa-miR-6838-5p
- hsa-miR-6856-3p
- hsa-miR-99a-5p

microRNA set: miRNA loading onto RISC involved in gene silencing by miRNA
